microRNA set: OVOL1
Species: Homo sapiens
Database: miEAA, miRTarBase mature

microRNAs (26):
hsa-miR-6134, hsa-miR-148b-3p, hsa-miR-6833-5p, hsa-miR-3978, hsa-miR-190a-5p, hsa-miR-190b-5p, hsa-miR-192-5p, hsa-miR-4519, hsa-miR-4657, hsa-miR-516a-3p, hsa-miR-3190-3p, hsa-miR-4491, hsa-miR-8064, hsa-miR-152-3p, hsa-miR-516b-3p, hsa-miR-299-3p, hsa-miR-5680, hsa-miR-8485, hsa-miR-7162-5p, hsa-miR-3689f, hsa-miR-3689b-5p, hsa-miR-7854-3p, hsa-miR-3689e, hsa-miR-1252-3p, hsa-miR-3689a-5p,
hsa-miR-148a-3p
